Organism: Homo sapiens
Source: Harmonizome dataset PFOCR Pathway Figure Associations 2024
Set type: pathway
Association: protein-pathway associations extracted from figures in published literature
Measurement: association by literature curation

Genes (13):
ATF1, ATF2, ATF4, CD74, CREM, GHR, HLA-DPB1, JUNB, JUND, KIF2A, NPY, PDX1, WTAP

Set: PMC2628394__F16
Biological network representing the bipolar disorder p-value ranking (Pathway Figure Optical Character Recognition, )
Study: PMC2628394
Link: https://pfocr.wikipathways.org/figures/PMC2628394__F16.html
